{schizophrenia}
Homo sapiens, Harmonizome dataset OMIM Gene-Disease Associations

A major psychotic disorder characterized by abnormalities in the perception or expression of reality. It affects the cognitive and psychomotor functions. Common clinical signs and symptoms include delusions, hallucinations, disorganized thinking, and retreat from reality.. A severe emotional disorder of psychotic depth characteristically marked by a retreat from reality with delusion formation, HALLUCINATIONS, emotional disharmony, and regressive behavior. (Experimental Factor Ontology, EFO_0000692)

Link: http://www.omim.org/entry/181500
Set type: phenotype
Association: gene-phenotype associations by literature evidence for phenotype-causing gene mutations
Measurement: association by literature curation

Genes (11):
- SCZD7 (schizophrenia disorder 7)
- DTNBP1 (dystrobrevin binding protein 1)
- APOL2 (apolipoprotein L2)
- SCZD11 (Schizophrenia susceptibility locus, chromosome 10q-related)
- DAOA (D-amino acid oxidase activator)
- SCZD3 (schizophrenia disorder 3)
- SCZD1 (schizophrenia disorder 1)
- DAO (D-amino acid oxidase)
- SCZD6 (schizophrenia disorder 6)
- APOL4 (apolipoprotein L4)
- SCZD8 (schizophrenia disorder 8)
